# positive regulation of constitutive secretory pathway (GO:1903435)

Organism: Homo sapiens
Source: miEAA, GO Annotations indirect mature

microRNAs (39):
- hsa-miR-122-3p
- hsa-miR-124-3p
- hsa-miR-1281
- hsa-miR-129-5p
- hsa-miR-1304-3p
- hsa-miR-1307-3p
- hsa-miR-134-5p
- hsa-miR-153-5p
- hsa-miR-1915-3p
- hsa-miR-192-5p
- hsa-miR-193b-5p
- hsa-miR-215-5p
- hsa-miR-2276-3p
- hsa-miR-26b-5p
- hsa-miR-31-5p
- hsa-miR-3170
- hsa-miR-3672
- hsa-miR-411-5p
- hsa-miR-4279
- hsa-miR-4284
- hsa-miR-4485-5p
- hsa-miR-4524a-3p
- hsa-miR-4638-5p
- hsa-miR-4726-3p
- hsa-miR-4797-5p
- hsa-miR-5007-5p
- hsa-miR-582-3p
- hsa-miR-582-5p
- hsa-miR-6741-3p
- hsa-miR-6764-5p
- hsa-miR-6778-3p
- hsa-miR-6780a-3p
- hsa-miR-6832-5p
- hsa-miR-6840-3p
- hsa-miR-6855-5p
- hsa-miR-6864-3p
- hsa-miR-6890-3p
- hsa-miR-6890-5p
- hsa-miR-8055
